GO term: RPAP3/R2TP/prefoldin-like complex
Species: Rattus norvegicus
Database: Gene Ontology annotations
Description: A protein complex first characterized in human and comprised of a R2TP module (R2TP complex), a prefoldin-like module (containing both prefoldin-like proteins and canonical prefoldins), WD40 repeat protein Monad/WDR92 and DNA-dependent RNA polymerase subunit RPB5. This complex might have chaperone activity.
Identifier: GO:1990062
Parent terms: is a protein-containing complex
Aspect: cellular component
Evidence codes: IEA electronic annotation; ISO sequence orthology

Genes annotated directly: part of, IEA; ISO (5):
Pfdn6, Pih1d1, Polr2e, Ruvbl2, Uxt

Genes annotated directly: part of, ISO (4):
Ruvbl1, Pfdn2, Rpap3, Uri1
